osteolysis; prosthesis failure
Homo sapiens, Harmonizome dataset GAD Gene-Disease Associations

disease cluster belonging to disease group metabolic (Genetic Association Database)

Set type: disease
Association: gene-disease associations curated from genetic association studies
Measurement: genetic association by data aggregation from genome-wide association and other genetic association studies

Genes (11):
IFNG, IL10, IL12B, IL1A, IL1B, IL1R1, IL1RN, IL2, IL6, TGFB1, TNF
